PPI Hubs BioGRID 2018
Organism: Caenorhabditis elegans
Source: WormEnrichr
Each entry lists interaction partners of the named gene.

mkk-4: jnk-1, nhr-13, W03C9.2, thum-1, kgb-1, F54A3.6
act-4: act-1, act-2, dlat-1, ptl-1, tnc-2, act-5, aspm-1
pfd-2: pal-1, lec-1, ess-2, arp-1, smo-1, pfd-5
F10E9.3: uso-1, slfl-5, R02F11.1, phaf-1, mdf-2, mpk-1
ifa-1: lin-15B, pat-12, mig-5, lin-36, gei-4, zyg-8, mpk-1
nhr-69: ifbp-1, taf-9, nhr-69, rad-54.L2, F14B6.6, mpk-1
mua-6: lin-15B, mrg-1, cogc-3, pat-12, mig-5, mrt-2, lin-36, mpk-1
F33G12.5: lin-15B, pat-12, npp-7, ces-1, lin-36, gei-4
cfim-1: cfim-1, cfim-2, Y42H9AR.1, thum-1, cey-2, D1054.8, chp-1, eef-1G
ifa-4: npp-2, mig-5, kars-1, fars-3, lin-36, gei-4, npp-10
hsp-1: uso-1, mig-15, rpn-1, chn-1, bag-1, nhr-111
spd-5: sam-4, spd-2, air-1, spd-5, rsa-2, nhr-111, csn-5
mom-4: tap-1, K11G9.5, rpl-7, srlf-7, nhr-6, ucr-2.1
mei-2: ttr-54, san-1, gei-17, apc-1, mei-1, R02F2.5
rps-8: rfc-2, cri-3, pdr-1, gst-23, zyg-8, tdpt-1
ddl-1: ddl-2, hsb-1, pafo-1, tac-1, F59B1.2, wve-1, syp-6
top-2: rnf-113, K06H7.1, fln-1, him-6, lev-11, pfd-5
rpn-11: rpn-9, rpn-8, rpl-19, atn-1, rps-7, rpn-11, sel-11, nhr-70
sec-16: alp-1, uso-1, uaf-1, mig-5, pqn-54, gei-4, csn-4, npp-20
unc-101: R03C1.1, mig-5, hpo-34, zip-8, slfl-5, arrd-19, tufm-2
klp-15: K07E1.1, rol-8, ebp-3, hrpr-1, F26G1.1, tac-1, cpr-5, npp-10
rpa-2: C33E10.10, chc-1, C18A11.1, wrn-1, mau-8, nhr-111, rpa-1
Y77E11A.7: pat-12, atn-1, mig-5, gei-4, tdpt-1, trp-2
rad-23: arrd-13, btb-6, ddi-1, jtr-1, hum-8, mdf-1, C17E4.2, rpn-10
pqn-60: rpb-8, F32D8.4, sgt-1, F01G4.6, rpl-4, gpd-3
aak-2: icd-2, unc-42, nhr-2, F54B11.7, F49E8.6, icd-1, nhr-6, C54D10.3
Y65B4BR.5: icd-2, CC8.1, F49E8.6, C02B8.3, icd-1, aak-2
pdhb-1: qdpr-1, bckd-1A, abu-11, dlat-1, mdf-2, sdz-38
axl-1: GSK3B, mig-5, bar-1, T07D4.2, pry-1, gsk-3, dsh-2
lim-8: alp-1, pat-12, sorb-1, zyx-1, pxl-1, ZK849.1
taf-9: gsy-1, nhr-31, nhr-41, nhr-69, Y119C1A.1, umps-1, ubql-1, taf-12
sand-1: rabx-5, vps-18, pat-6, rab-7, vps-11, ccz-1
sup-12: etr-1, toe-4, asd-1, mec-8, asd-2, unc-60, R02F2.5
ces-2: atf-8, T22C8.3, zip-7, ces-2, cebp-2, atf-2, zip-3
T28C12.4: klp-3, emc-3, C37C3.2, rpt-6, got-2.2, imb-2, gpd-3
W03D8.8: C16B8.3, cfim-2, rad-54.L2, lst-1, brp-1, unc-39, npp-9, meg-2
skr-10: pdi-1, nhr-41, nlr-1, thum-1, C31H1.5, F22E5.17
Y18D10A.8: shw-3, F44A2.5, ife-3, ife-2, F46G10.1, ife-1, rpl-4, R02F2.5
csp-1: ctg-1, pmp-3, F46H5.7, ept-1, B0511.6, scc-3, lpd-7
ttx-1: sorb-1, mig-15, rpt-6, cdc-25.3, gei-18, atp-2, rrc-1, rpl-24
